eNoSc complex
Homo sapiens, Enrichr library Jensen COMPARTMENTS

Set type: proteins located in a subcellular compartment
Resource: http://compartments.jensenlab.org/

Genes (14):
PON1, MYBBP1A, NUCB1, PRNA, UBTF, TTF1, SUV39H1, RRP8, 28S, NOS3, MACROH2A1, H2AZ1, SIRT1, KANTR
